Relations of Homo sapiens CDKN3 in MSigDB transcription factor motif sets, through Pathway Commons

CDKN3 has its expression controlled by LEF1; REPIN1.